Organism: Canis lupus familiaris
Source: Gene Ontology annotations
Aspect: biological process
Evidence codes: IEA electronic annotation

Genes annotated directly: involved in, IEA (4):
- ACVR1 (activin A receptor type 1)
- MESP1 (mesoderm posterior bHLH transcription factor 1)
- SOX17 (SRY-box transcription factor 17)
- TBX20 (T-box transcription factor 20)

Further genes annotated to more specific terms (18):
- LOC609612 (folate receptor alpha)
- NOTCH1 (notch receptor 1)
- ENG (endoglin)
- NPHP3 (nephrocystin 3)
- NOTCH2 (notch receptor 2)
- SMO (smoothened, frizzled class receptor)
- DNAAF19 (dynein axonemal assembly factor 19)
- TGFBR2 (transforming growth factor beta receptor 2)
- DNAAF1 (dynein axonemal assembly factor 1)
- TBX2 (T-box transcription factor 2)
- DVL1 (dishevelled segment polarity protein 1)
- FOXH1 (forkhead box H1)
- IHH (Indian hedgehog signaling molecule)
- CCDC40 (coiled-coil domain 40 molecular ruler complex subunit)
- PKD2 (polycystin 2, transient receptor potential cation channel)
- GATA4 (GATA binding protein 4)
- ASB2 (ankyrin repeat and SOCS box containing 2)
- DVL2 (dishevelled segment polarity protein 2)

GO term: embryonic heart tube morphogenesis
The process in which the anatomical structures of the embryonic heart tube are generated and organized. The embryonic heart tube is an epithelial tube that will give rise to the mature heart.
Identifier: GO:0003143
Parent terms: is a embryonic morphogenesis; is a epithelial tube morphogenesis; part of heart morphogenesis; part of embryonic heart tube development; part of embryonic organ morphogenesis
Child terms with annotated genes: heart looping (20)
